retinitis pigmentosa 41
Xenopus tropicalis, Alliance of Genome Resources disease annotations

A retinitis pigmentosa that has material basis in mutation in the PROM1 gene on chromosome 4p15.

Identifier: DOID:0110376
Synonyms: Retinal Degeneration, Autosomal Recessive, Prominin-Related; RP41
Parent terms: is a autosomal recessive disease; is a retinitis pigmentosa
Evidence codes: IEA electronic annotation

Associated genes (1):
- prom1 (prominin 1): implicated via orthology, IEA based on PROM1 (Hsa), Prom1 (Mmu)
